ataxia-oculomotor apraxia 4
Mus musculus, Alliance of Genome Resources disease annotations

An autosomal recessive cerebellar ataxia that is characterized by onset of dystonia and ataxia in the first decade and that has material basis in homozygous or compound heterozygous mutation in the PNKP gene on chromosome 19q13.

Identifier: DOID:0081383
Synonyms: AOA4; ataxia-oculomotor apraxia type 4; ataxia with oculomotor apraxia type 4
Parent terms: is a autosomal recessive cerebellar ataxia; is a apraxia; is a ataxia telangiectasia; is a Hereditary Eye Diseases
Evidence codes: IEA electronic annotation

Associated genes (1):
- Pnkp (polynucleotide kinase 3'- phosphatase): implicated via orthology, IEA based on PNKP (Dme), PNKP (Hsa)
